titin binding
Homo sapiens, Gene Ontology annotations

Binding to titin, any of a family of giant proteins found in striated and smooth muscle. In striated muscle, single titin molecules span half the sarcomere, with their N- and C-termini in the Z-disc and M-line, respectively.

Identifier: GO:0031432
Parent terms: is a cytoskeletal protein binding
Aspect: molecular function
Evidence codes: IBA biological aspect of ancestor; IDA direct assay; IEA electronic annotation; IPI physical interaction; ISS sequence or structural similarity; NAS non-traceable author statement

Genes annotated directly (13):
- ACTN2 (actinin alpha 2): enables, IPI with TTN PMID:11846417; IPI with TTN PMID:9501083
- ANKRD1 (ankyrin repeat domain 1): enables, IPI with TTN PMID:14583192; IEA
- ANKRD23 (ankyrin repeat domain 23): enables, IPI with TTN PMID:14583192
- CALM1 (calmodulin 1): enables, IPI with TTN PMID:7607248; IEA
- CALM2 (calmodulin 2): enables, IPI with TTN PMID:7607248; IEA
- CALM3 (calmodulin 3): enables, IPI with TTN PMID:7607248; IEA
- CAMK2D (calcium/calmodulin dependent protein kinase II delta): enables, IPI with TTN PMID:23283722
- CAPN3 (calpain 3): enables, IPI with TTN PMID:18310072; IPI with TTN PMID:9642272
- MYBPC1 (myosin binding protein C1): enables, ISS PMID:1429890
- MYBPC3 (myosin binding protein C3): enables, NAS PMID:7493025
- OBSCN (obscurin, cytoskeletal calmodulin and titin-interacting RhoGEF): enables, IPI with TTN PMID:11717165
- TCAP (titin-cap): enables, IPI with TTN PMID:11846417; IPI with TTN PMID:15582318; IPI with UniProtKB:O97791 PMID:9817758; IBA
- TRIM63 (tripartite motif containing 63): enables, IDA PMID:11927605
